Structure: ABalapaappap
Species: Caenorhabditis elegans
Database: Alliance of Genome Resources curated wild-type expression
Description: embryonic cell
Identifier: WBbt:0005856
Parent terms: is a apoptotic cell; is a embryonic cell

Genes expressed here (2):
- egl-18 (Putative transcription factor egl-18): (Nematoda Life Stage, in situ reporter) PMID:11532911
- elt-6 (Transcription factor elt-6): (Nematoda Life Stage, in situ reporter) PMID:11532911
